anterior hypothalamic nucleus
Homo sapiens, Harmonizome dataset TISSUES Text-mining Tissue Protein Expression Evidence Scores

A nucleus of nerve cells in the anterior hypothalamic region. (BRENDA Tissue and Enzyme Source Ontology, BTO_0002450)

Set type: tissue
Association: protein-tissue associations from automated text-mining of biomedical literature
Measurement: association by text-mining

Genes (35):
FOS, DEXI, QRFP, QRFPR, AKR7A3, SSTR1, PTH2, EHF, SSTR2, SST, CRH, TRH, CGA, TXNL4B, TAC1, APEH, ASS1, AVP, PDYN, CHAT, GLB1, HK1, TH, NPPA, NPS,
NR0B1, BCS1L, GHRH, FOSB, POMC, PRL, PNMT, TPH1, PENK, CORT
